Organism: Homo sapiens
Source: GenCC gene-disease validity submissions

Genes (1):
- MEI1 (meiotic double-stranded break formation protein 1): strong (autosomal recessive, Labcorp Genetics (formerly Invitae)) PMID:30388401

Disease: hydatidiform mole, recurrent, 3
Identifier: MONDO:0032746
